NeuroD
Homo sapiens, Harmonizome dataset MotifMap Predicted Transcription Factor Targets

neuronal differentiation 1. This gene encodes a member of the NeuroD family of basic helix-loop-helix (bHLH) transcription factors. The protein forms heterodimers with other bHLH proteins and activates transcription of genes that contain a specific DNA sequence known as the E-box. It regulates expression of the insulin gene, and mutations in this gene result in type II diabetes mellitus. [provided by RefSeq, Jul 2008] (NCBI Entrez Gene Database, 4760)

Set type: transcription factor
Association: target gene-transcription factor associations predicted using known transcription factor binding site motifs
Measurement: association by computational motif search

Genes (17):
- CHD4 (chromodomain helicase DNA binding protein 4)
- CIAO3 (cytosolic iron-sulfur assembly component 3)
- CLN3 (CLN3 lysosomal/endosomal transmembrane protein, battenin)
- DLGAP1-AS3 (DLGAP1 antisense RNA 3)
- ENSA (endosulfine alpha)
- GASK1B (golgi associated kinase 1B)
- H2BC3 (H2B clustered histone 3)
- HSD3B7 (hydroxy-delta-5-steroid dehydrogenase, 3 beta- and steroid delta-isomerase 7)
- MIR130A (microRNA 130a)
- MIR3940 (microRNA 3940)
- MROH6 (maestro heat like repeat family member 6)
- NAT9 (N-acetyltransferase 9)
- RSF1 (remodeling and spacing factor 1)
- SLC25A3P1 (solute carrier family 25 member 3 pseudogene 1)
- TIMM44 (translocase of inner mitochondrial membrane 44)
- TNK2 (tyrosine kinase non receptor 2)
- WRAP53 (WD repeat containing antisense to TP53)
